positive regulation of interleukin-33 production
Homo sapiens, Gene Ontology annotations

Any process that activates or increases the frequency, rate or extent of interleukin-33 production.

Identifier: GO:0150129
Parent terms: is a positive regulation of cytokine production; is a regulation of interleukin-33 production
Regulates: positively regulates interleukin-33 production
Aspect: biological process
Evidence codes: IDA direct assay

Genes annotated directly (1):
- TNF (tumor necrosis factor): acts upstream of, IDA PMID:31824476
